response to lipid
Danio rerio, Gene Ontology annotations

Any process that results in a change in state or activity of a cell or an organism (in terms of movement, secretion, enzyme production, gene expression, etc.) as a result of a lipid stimulus.

Identifier: GO:0033993
Parent terms: is a response to chemical
Child terms with annotated genes: response to estradiol (13); response to lipopolysaccharide (29); response to retinoic acid (3); response to vitamin A (1); response to vitamin D (2); response to testosterone (1); response to prostaglandin (4); response to sterol (1); response to steroid hormone (39); response to fatty acid (4); cellular response to lipid (55); response to forskolin (1)
Aspect: biological process
Evidence codes: IDA direct assay; IEA electronic annotation

Genes annotated directly (2):
- fabp1b.2 (fatty acid binding protein 1b, liver, tandem duplicate 2): acts upstream of or within, IDA PMID:26658423
- fabp1b.1 (fatty acid binding protein 1b, tandem duplicate 1): acts upstream of or within, IDA PMID:26658423

Genes annotated directly: involved in, IEA (8):
- esrrgb (estrogen related receptor gamma b)
- ptgfr (prostaglandin F receptor (FP))
- esrra (estrogen related receptor alpha)
- hgfac (HGF activator)
- esrrb (estrogen related receptor beta)
- esrrga (estrogen related receptor gamma a)
- ptger4b (prostaglandin E receptor 4 (subtype EP4) b)
- ptger4a (prostaglandin E receptor 4 (subtype EP4) a)

Further genes annotated to more specific terms (87):
- vtg6 (vitellogenin 6)
- myod1 (myogenic differentiation 1)
- si:ch73-90p23.1 (si:ch73-90p23.1)
- cd248b (CD248 molecule, endosialin b)
- cxcl11.8 (C-X-C motif chemokine ligand 11, tandem duplicate 8)
- si:ch211-231m23.4 (si:ch211-231m23.4)
- tet3 (tet methylcytosine dioxygenase 3)
- si:dkey-211g8.6 (si:dkey-211g8.6)
- golm1 (golgi membrane protein 1)
- vtg4 (vitellogenin 4)
- il12a (interleukin 12a)
- ldlra (low density lipoprotein receptor a)
- keap1a (kelch like ECH associated protein 1a)
- il1b (interleukin 1, beta)
- mc2r (melanocortin 2 receptor)
- tlr4ba (toll-like receptor 4b, duplicate a)
- cd248a (CD248 molecule, endosialin a)
- vtg1 (vitellogenin 1)
- keap1b (kelch like ECH associated protein 1b)
- rxraa (retinoid X receptor, alpha a)
- esr2a (estrogen receptor 2a)
- rxrgb (retinoid X receptor, gamma b)
- irak1 (interleukin 1 receptor associated kinase 1)
- esr1 (estrogen receptor 1)
- hamp (hepcidin antimicrobial peptide)
- rxrab (retinoid x receptor, alpha b)
- cyp19a1a (cytochrome P450 family 19 subfamily A member 1a)
- ly96 (lymphocyte antigen 96)
- il17c (interleukin 17c)
- gimap (GTPase, IMAP family member)
- ptger2b (prostaglandin E receptor 2b (subtype EP2))
- abhd2a (abhydrolase domain containing 2, acylglycerol lipase a)
- sox21a (SRY-box transcription factor 21a)
- vtg2 (vitellogenin 2)
- si:dkey-211g8.9 (si:dkey-211g8.9)
- cyp19a1b (cytochrome P450 family 19 subfamily A member 1b)
- vtg5 (vitellogenin 5)
- nptna (neuroplastin a)
- rxrga (retinoid x receptor, gamma a)
- asic4b (acid sensing ion channel subunit family member 4b)
- hnf4g (hepatocyte nuclear factor 4, gamma)
- abhd2b (abhydrolase domain containing 2, acylglycerol lipase b)
- sphk2 (sphingosine kinase 2)
- zgc:175135 (zgc:175135)
- tlr4al (toll-like receptor 4a, like)
- cyp2k22 (cytochrome P450, family 2, subfamily K, polypeptide 22)
- cers2b (ceramide synthase 2b)
- cxcl8b.1 (C-X-C motif chemokine ligand 8b, tandem duplicate 1)
- gpr84 (G protein-coupled receptor 84)
- bcl3 (BCL3 transcription coactivator)
- asic2 (acid sensing ion channel subunit 2)
- tlr4bb (toll-like receptor 4b, duplicate b)
- src (SRC proto-oncogene, non-receptor tyrosine kinase)
- cyp2r1 (cytochrome P450 family 2 subfamily R member 1)
- esr2b (estrogen receptor 2b)
- paqr7b (progestin and adipoQ receptor family member VII, b)
- cftr (CF transmembrane conductance regulator)
- cyp26a1 (cytochrome P450 family 26 subfamily A member 1)
- cxcl8a (C-X-C motif chemokine ligand 8a)
- nos1 (nitric oxide synthase 1 (neuronal))
- rxrba (retinoid x receptor, beta a)
- brinp3b (BMP/retinoic acid inducible neural specific 3b)
- crhr1 (corticotropin releasing hormone receptor 1)
- insig1 (insulin induced gene 1)
- tet1 (tet methylcytosine dioxygenase 1)
- otud5a (OTU deubiquitinase 5a)
- gper1 (G protein-coupled estrogen receptor 1)
- ripk3 (receptor-interacting serine-threonine kinase 3)
- shpk (sedoheptulokinase)
- irak3 (interleukin 1 receptor associated kinase 3)
- ly97.2 (lymphocyte antigen 97, tandem duplicate 2)
- nr2f5 (nuclear receptor subfamily 2, group F, member 5)
- rxrbb (retinoid x receptor, beta b)
- nr1i2 (nuclear receptor subfamily 1, group I, member 2)
- traf6 (TNF receptor-associated factor 6)
- jund (JunD proto-oncogene, AP-1 transcription factor subunit)
- rwdd1 (RWD domain containing 1)
- spata18 (spermatogenesis associated 18)
- paqr7a (progestin and adipoQ receptor family member VII, a)
- raraa (retinoic acid receptor, alpha a)
- sstr2a (somatostatin receptor 2a)
- il10 (interleukin 10)
- psmb9a (proteasome 20S subunit beta 9a)
- il17d (interleukin 17d)
- acod1 (aconitate decarboxylase 1)
- cnn2 (calponin 2)
- lta (lymphotoxin alpha (TNF superfamily, member 1))
